Organism: Aspergillus nidulans FGSC A4
Source: Gene Ontology annotations
Aspect: molecular function
Evidence codes: IEA electronic annotation

Genes annotated directly (1):
- ANIA_08288 (SacI domain and endonuclease/exonuclease/phosphatase family protein): enables, IEA

GO term: inositol-1,2,4,5-tetrakisphosphate 5-phosphatase activity
Catalysis of the reaction: 1D-myo-inositol 1,2,4,5-tetrakisphosphate + H2O = 1D-myo-inositol 1,2,4-trisphosphate + phosphate.
Identifier: GO:1990649
Parent terms: is a inositol tetrakisphosphate phosphatase activity
